Organism: Homo sapiens
Source: Harmonizome dataset GO Biological Process Annotations 2023
Set type: biological process
Association: gene-biological process associations from curated gene annotations
Measurement: association by literature curation

Genes (6):
PPP1R35, COL18A1, COL27A1, STIL, COL2A1, COBL

Gene set: notochord development
The process whose specific outcome is the progression of the notochord over time, from its formation to the mature structure. The notochord is a mesoderm-derived structure located ventral of the developing nerve cord. In vertebrates, the notochord serves as a core around which other mesodermal cells form the vertebrae. In the most primitive chordates, which lack vertebrae, the notochord persists as a substitute for a vertebral column. (Gene Ontology, GO_0030903)
Link: http://amigo.geneontology.org/amigo/term/GO_0030903
